Organism: Homo sapiens
Source: Orphanet rare diseases and associated genes

Associated genes (1):
- SFTPC (surfactant protein C): disease-causing germline mutation(s), PMID:22018035 PMID:20403820

Disease: Chronic respiratory distress with surfactant metabolism deficiency
Chronic respiratory distress with surfactant metabolism deficiency is a rare, genetic, primary interstitial lung disease with a highly variable clinical presentation, ranging from neonatal respiratory distress syndrome to mild to severe interstitial lung disease (typical symptoms include cough, tachypnea, hypoxia, clubbing, crackles, failure to thrive). Lung biopsy reveals diffuse alveolar damage, interstitial thickening with inflammatory infiltrates, fibroblast proliferation, collagen deposition, and multiple foci of fibrosis, alveolar type II cell hyperplasia, abundant foamy alveolar macrophages and granular lipoproteic material in the alveolar lumen. Imaging shows cystic spaces and ground-glass opacities that are typically homogenously diffuse.
Identifier: ORPHA:217566
Parent terms: is a Genetic interstitial lung disease; is a Primary interstitial lung disease in childhood and adulthood due to alveolar structure disorder
